fibroblast growth factor receptor signaling pathway
Homo sapiens, Harmonizome dataset GO Biological Process Annotations 2025

The series of molecular signals generated as a consequence of a fibroblast growth factor receptor binding to one of its physiological ligands. (Gene Ontology, GO_0008543)

Link: http://amigo.geneontology.org/amigo/term/GO:0008543
Set type: biological process
Association: gene-biological process associations from curated gene annotations
Measurement: association by literature curation

Genes (41):
CEP57, CHURC1, FGF1, FGF10, FGF12, FGF13, FGF14, FGF16, FGF17, FGF18, FGF19, FGF20, FGF21, FGF22, FGF23, FGF3, FGF4, FGF5, FGF6, FGF7, FGF8, FGF9, FGFR1, FGFR2, FGFR3,
FGFR4, FIBP, FLRT1, FLRT2, FLRT3, FRS2, FRS3, GALNT3, KIF16B, KL, PTPN11, RAB14, SHCBP1, SHOC2, TRIM71, ZDHHC16
